Organism: Mus musculus
Source: miEAA, miRWalk GO mature

microRNAs (8):
mmu-miR-124-3p mmu-miR-181a-5p mmu-miR-136-5p mmu-miR-297a-5p mmu-miR-19b-3p mmu-miR-7b-5p mmu-miR-9-5p mmu-miR-122-5p

microRNA set: GO0048037 cofactor binding
